Germinal_epithelium
Homo sapiens, Enrichr library Jensen TISSUES

Set type: genes or proteins expressed in a tissue or cell type
Resource: http://tissues.jensenlab.org/

Genes (11):
- AQP12B (aquaporin 12B)
- KRT7 (keratin 7)
- MUC1 (mucin 1, cell surface associated)
- MUC16 (mucin 16, cell surface associated)
- MUC2 (mucin 2, oligomeric mucus/gel-forming)
- MUC5AC (mucin 5AC, oligomeric mucus/gel-forming)
- MUC5B (mucin 5B, oligomeric mucus/gel-forming)
- MUC6 (mucin 6, oligomeric mucus/gel-forming (gene/pseudogene))
- MUC7 (mucin 7, secreted)
- PGR (progesterone receptor)
- TFF2 (trefoil factor 2)
